Harel-Yoon syndrome
Rattus norvegicus, Alliance of Genome Resources disease annotations

A syndrome that is characterized by delayed psychomotor development, intellectual disability, truncal hypotonia, spasticity, and peripheral neuropathy and that has material basis in heterozygous mutation in the ATAD3A gene on chromosome 1p36.

Identifier: DOID:0081395
Synonyms: HAYOS; Ocular anomalies-axonal neuropathy-developmental delay syndrome
Parent terms: is a autosomal dominant disease; is a autosomal recessive disease; is a intellectual disability; is a syndrome; is a peripheral nervous system disease; is a Neurodevelopmental Disorders; is a Psychomotor Disorders
Evidence codes: IEA electronic annotation

Associated genes (1):
- Atad3a (ATPase family, AAA domain containing 3A): implicated via orthology, IEA based on ATAD3A (Hsa), bor (Dme)
